microRNA: mmu-miR-1981-5p
Species: Mus musculus
Database: DIANA-TarBase v9

Targets supported by HITS-CLIP (20):
- Smox (spermine oxidase)
- Sptan1 (spectrin alpha, non-erythrocytic 1)
- Fndc3a (fibronectin type III domain containing 3A)
- Vim (vimentin)
- Vps26a (VPS26 retromer complex component A)
- Mtdh (metadherin)
- Slc43a2 (solute carrier family 43, member 2)
- Gga2 (golgi associated, gamma adaptin ear containing, ARF binding protein 2)
- Atf6 (activating transcription factor 6)
- Hipk3 (homeodomain interacting protein kinase 3)
- Herc3 (hect domain and RLD 3)
- Larp1 (La ribonucleoprotein 1, translational regulator)
- Mtf2 (metal response element binding transcription factor 2)
- Zfp970 (zinc finger protein 970)
- Mapkapk2 (MAP kinase-activated protein kinase 2)
- Snrnp200 (small nuclear ribonucleoprotein 200 (U5))
- Itsn2 (intersectin 2)
- Zzz3 (zinc finger, ZZ domain containing 3)
- Etv3 (ets variant 3)
- Mnt (max binding protein)

Targets supported by qCLASH (1):
Nfia
